# Sudan ebolavirus polymerase complex protein (gene: VP35)

Organism: Homo sapiens
Source: Enrichr library Virus-Host PPI P-HIPSTer 2020
Set type: human proteins that interact, or are predicted to interact, with a virus or viral protein
Resource: http://phipster.org/

Genes (13):
- BRCA1 (BRCA1 DNA repair associated)
- GRB2 (growth factor receptor bound protein 2)
- ITGA4 (integrin subunit alpha 4)
- SFN (stratifin)
- SRC (SRC proto-oncogene, non-receptor tyrosine kinase)
- STAT1 (signal transducer and activator of transcription 1)
- STAT3 (signal transducer and activator of transcription 3)
- YWHAB (tyrosine 3-monooxygenase/tryptophan 5-monooxygenase activation protein beta)
- YWHAE (tyrosine 3-monooxygenase/tryptophan 5-monooxygenase activation protein epsilon)
- YWHAG (tyrosine 3-monooxygenase/tryptophan 5-monooxygenase activation protein gamma)
- YWHAH (tyrosine 3-monooxygenase/tryptophan 5-monooxygenase activation protein eta)
- YWHAQ (tyrosine 3-monooxygenase/tryptophan 5-monooxygenase activation protein theta)
- YWHAZ (tyrosine 3-monooxygenase/tryptophan 5-monooxygenase activation protein zeta)
